Organism: Homo sapiens
Source: LncTarD

Positively regulated targets (1):
- UBA6 (ubiquitin like modifier activating enzyme 6): Ovarian cancer, m6A methylation, cell proliferation(+);cell migration(+);cell invasion(+); PMID 34951345

Regulator (lncRNA or gene): UBA6-DT (UBA6 divergent transcript)
